Organism: Drosophila melanogaster
Source: Gene Ontology annotations
Aspect: molecular function
Evidence codes: IBA biological aspect of ancestor; IDA direct assay; IEA electronic annotation; IMP mutant phenotype

Genes annotated directly (1):
- Pgd: enables, IDA PMID:5972220; IMP PMID:817945; IEA; IBA

GO term: phosphogluconate dehydrogenase (decarboxylating) activity
Catalysis of the reaction: 6-phospho-D-gluconate + NADP+ = D-ribulose 5-phosphate + CO2 + NADPH + H+.
Identifier: GO:0004616
Parent terms: is a oxidoreductase activity, acting on the CH-OH group of donors, NAD or NADP as acceptor
